GO term: regulation of macrophage activation
Species: Rattus norvegicus
Database: Gene Ontology annotations
Description: Any process that modulates the frequency or rate of macrophage activation.
Identifier: GO:0043030
Synonyms: regulation of macrophage polarization
Parent terms: is a regulation of leukocyte activation
Regulates: regulates macrophage activation
Child terms with annotated genes: negative regulation of macrophage activation (19); positive regulation of macrophage activation (31); regulation of microglial cell activation (18)
Aspect: biological process
Evidence codes: IEA electronic annotation; ISO sequence orthology

Genes annotated directly (3):
- Mfhas1 (multifunctional ROCO family signaling regulator 1): involved in, IEA; ISO
- Pja2 (praja ring finger ubiquitin ligase 2): involved in, IEA; ISO
- Slc7a2 (solute carrier family 7 member 2): involved in, IEA; ISO

Genes annotated directly: involved in, ISO (6):
Cd84, Gpr137b, Mcub, Myo18a, Pla2g10, Shpk

Genes annotated directly: acts upstream of or within, ISO (4):
Pla2g5 Rora Muc5b Snca

Further genes annotated to more specific terms (52):
- Adgrf5 (adhesion G protein-coupled receptor F5)
- Atm (ATM serine/threonine kinase)
- Bpi (bactericidal/permeability-increasing protein)
- Calhm2 (calcium homeostasis modulator family member 2)
- Cd1d1 (CD1d1 molecule)
- Cd200 (Cd200 molecule)
- Cd200l1 (CD200 molecule like 1)
- Cebpa (CCAAT/enhancer binding protein alpha)
- Cst7 (cystatin F)
- Ctsc (cathepsin C)
- Cx3cl1 (C-X3-C motif chemokine ligand 1)
- Fam76b (family with sequence similarity 76, member B)
- Grn (granulin precursor)
- Hamp (hepcidin antimicrobial peptide)
- Havcr2 (hepatitis A virus cellular receptor 2)
- Hspa4 (heat shock protein family A (Hsp70) member 4)
- Hspd1 (heat shock protein family D (Hsp60) member 1)
- Il10 (interleukin 10)
- Il13 (interleukin 13)
- Il1rl1 (interleukin 1 receptor-like 1)
- Il33 (interleukin 33)
- Il4 (interleukin 4)
- Il4r (interleukin 4 receptor)
- Irgm (immunity-related GTPase M)
- Jund (JunD proto-oncogene, AP-1 transcription factor subunit)
- Kars1 (lysyl-tRNA synthetase 1)
- Kcnn4 (potassium calcium-activated channel subfamily N member 4)
- Lbp (lipopolysaccharide binding protein)
- Ldlr (low density lipoprotein receptor)
- Lgals5 (galectin 5)
- Lrfn5 (leucine rich repeat and fibronectin type III domain containing 5)
- Lrrk2 (leucine-rich repeat kinase 2)
- Mir130a (microRNA 130a)
- Mir145 (microRNA 145)
- Mmp8 (matrix metallopeptidase 8)
- Nr1d1 (nuclear receptor subfamily 1, group D, member 1)
- Nr1h3 (nuclear receptor subfamily 1, group H, member 3)
- Pla2g4a (phospholipase A2 group 4A)
- Sphk1 (sphingosine kinase 1)
- Stap1 (signal transducing adaptor family member 1)
- Syt11 (synaptotagmin 11)
- Tafa3 (TAFA chemokine like family member 3)
- Tff2 (trefoil factor 2)
- Thbs1 (thrombospondin 1)
- Tlr4 (toll-like receptor 4)
- Tlr6 (toll-like receptor 6)
- Tnip2 (TNFAIP3 interacting protein 2)
- Trem2 (triggering receptor expressed on myeloid cells 2)
- Ttbk1 (tau tubulin kinase 1)
- Vsig4 (V-set and immunoglobulin domain containing 4)
- Wnt5a (Wnt family member 5A)
- Zc3h12a (zinc finger CCCH type containing 12A)
